POU3F3 (POU class 3 homeobox 3)
Homo sapiens, ChEA3 tissue library, upper GI

Content: genes co-expressed with the factor in samples of this tissue

Co-expressed genes (300):
LONRF3, ZFHX3, KCNG3, SP8, SKOR2, REPS2, STUM, PHGR1, FCGBP, RP11-795J1.2, NRSN1, PVRIG2P, ANO7, NPY4R, GPT, FKBP1AP2, GSG1L, FAM47A, HIRAP1, RP11-95J11.1, PKD1P1, PLCB3, PRB1, RBMXL3, BMPR1AP1,
ANKRD30BL, RP11-697N18.2, DNM1P47, DDI1, AC017028.1, SDHDP2, ATP2A3, PPP1R14D, RP11-434H6.2, PIGR, URAD, RP11-47A17.2, SRD5A3P1, RP11-578F21.6, KCNA6, SPMAP2L, RP11-613E4.4, GAL3ST2, ZNF965P, TYRO3P, AC024060.1, NXPE1, MUC2, ARHGEF10L, RPS3P2,
SLC6A7, OMP, FOXE3, RP11-241M13.2, RP11-451H23.1, RXFP4, TMEM72, DUSP8P2, BCRP8, NXPE4, ELOA2, AC104073.1, DADB-127H9.10, RP11-382N13.3, TLDC2, CHAT, PCDH8P1, CDC42EP3P1, RP5-998G20.1, CHCHD4P4, ALG1L8P, CCDC92B, RP11-148O7.2, ZNF511-PRAP1, KB-1247B1.1,
CTC-344H19.6, CES3, UGT1A13P, KIR3DS1, RP11-7G12.2, NEU4, AC092384.1, RP11-172C16.5, RP11-328P23.3, H3-4, RP11-15J10.9, TRBV29OR9-2, RP11-212F11.1, ATOH1, MYL6BP1, LGALS4, DISP2, AGGF1P6, WNK2, RP11-823P9.3, CEACAM16, SOWAHA, PCK1, RP5-1061H20.3, LY75-CD302,
RP11-43P8.2, RP11-77K12.1, YR211F11.2, RP11-62C3.10, SLC32A1, MTCO3P9, AC129492.1, AC096649.1, NLRP6, RP11-172C16.4, CTB-25J19.1, AC005838.2, AC007325.3, AC023491.1, ANKRD26P4, RP11-560G2.2, GRIN1, CTD-2015B23.2, PGGT1BP1, RP11-26H16.4, CPNE9, ITIH3, AC018867.1, RP11-314N13.10, PROS2P,
RP4-781L3.1, NPIPB8, TMEM238, YTHDF1P1, TGM7, ANGPTL8, RP11-349G13.3, CDX2, DGKQ, HNRNPKP2, CDX1, GP9, SPACA4, OAZ2, AJM1, TAS1R1, AMN, RP11-440E5.1, WFDC6, CTD-3222D19.2, NOVA2, PROB1, RPTN, TMSB4Y, TXNDC11,
RP11-407N17.2, BAIAP2L2, ABCG8, HERC2P10, PLLP, HTATSF1P2, RETNLB, PKHD1L1, RP4-725G10.3, RP4-659I19.1, HAND1, FCRLB, RP11-255H23.5, CTAGE14P, DGKZP1, KCNJ9, CDSN, RAB11FIP3, RP11-343B22.2, MYO7B, KLHDC7B, RP11-497H16.5, PTPN18, AIFM3, MYO9B,
ZZEF1, RP11-208G20.3, LEFTY1, MYO1D, RP11-346C16.2, PDCD6IPP1, RP11-641C17.1, RP11-98J23.1, PIGCP1, CA7, MAPK9, UGT1A9, GAK, EEF1A1P3, KLK15, NEURL1, PRELID1P3, PIK3R5, PPP2R2DP1, OR2A13P, MROH7-TTC4, H2AZP6, C4B_2, RP4-775C13.1, POU3F2,
ENTPD8, HOXA11, RNF113B, RP11-141C7.3, CDHR1, GULOP, ABR, PTGDR, RPL23AP17, HNRNPUL2-BSCL2, SLC25A6P3, LLGL2, DPY19L1P2, CHADL, LA16C-360H6.2, RP5-877J2.1, IPO7P1, IL18R1, LDHD, RP11-540D14.8, CTC-398G3.6, PANX1, SNRNP70, FOXF2, FOXD2,
CAPN15, EPS8L3, AL513122.2, RP11-1007J8.1, SBF1P1, TPM3P7, TMEM229B, RP11-379I19.2, NLRC5, MYH14, C17orf100, RPL35AP30, GCH1, MS4A12, TNFRSF14, AGTR1, DTX2P1, ACP5, TRPM4, NOTCH1, RP11-12J10.3, WIPI1, RP11-678G14.5, ERN2, GOLGA3,
RP11-780M14.1, CFD, USP35, POM121B, TRAJ33, SLC43A3, TNXB, ZIC3, ACSS2, KCNV2, AC114812.5, RP11-443P15.2, RP11-478C6.1, RABL6, PHB1P5, H1-4, CCNJP2, NRARP, ZC3H11B, TNRC18, KLHL2P1, SLC10A6, FMN1, HMGA1P2, AC009065.1,
TUBAL3, EIF4HP2, RP5-1166A24.1, RP11-354B3.1, RP4-800G7.3, RP11-861L17.2, GUSBP8, GPAT3, CSF2RB, RP11-169D4.4, BUB1P1, B3GALT4, CORO6, AGGF1P2, UBE2FP1, IL15RA, DOCK2, RP11-731D1.1, SH3GL1P2, RP11-666F17.2, RP11-424M22.1, RP11-476C8.2, CC2D1A, SLC45A3, GOLGA2
